LARYNX
Homo sapiens, Enrichr library TISSUES Experimental 2025

Set type: genes or proteins expressed in a tissue or cell type
Resource: https://tissues.jensenlab.org/Search

Genes (136):
DSPP, KRT5, AP2M1, SMARCA4, SERP1, CLSTN1, SARAF, KMT5A, MYH2, EEF1A1, MRPS6, SNRNP200, SET, MMP14, LOC112694756, DQX1, HSP90AB1, CES1, MFSD11, SPDYE3, PCBP2, CCND1, CCNI, YLPM1, ANXA2,
PRPF8, GFAP, NACA, IGFBP7, SMARCA5, UBE2V1, POTEF, HADHA, APP, MYH1, PRRC2C, TIMP1, ZNF207, S100A9, NECTIN4, CAPNS1, SLC38A2, NUMA1, POLK, EIF4G1, KMT5C, FN1, COL1A1, DES, MYL6,
ANXA1, KPNA4, ATF4, PHF11, SPRR1B, KRT4, DCN, EIF4A1, ATP1A4, SEC11A, VOPP1, KRT6C, KRT17, CLNS1A, JADE2, LYZ, SEPTIN7, FLOT1, SEC23IP, EIF4B, GPX3, HLA-B, SRRM2, GRK5, HUWE1,
AHSA1, MYPN, MYH9, TUT1, ACTG1, PABPC1, RPL19, TMBIM1, PRH2, FTL, FANCI, HMGN1, KRT6A, LDHA, GNAS, UBC, ARF4, SEC63, KRT16, FSTL1, BEND5, ACTA1, ETNK1, SLC24A4, SPINK7,
WASL, CKM, CKAP2, RAP2A, FLNA, OGA, PDIA3, TRIM29, GANAB, KRT6B, JAK1, FTH1, PKM, GAPDH, TPR, MAU2, CALN1, HNRNPA3, TPT1, RACK1, KRT14, KRT13, LARGE2, SLC7A8, RPS11,
RPS20, PI3, TNNC1, ATG16L2, INTS3, HSP90AA1, HLA-C, TLN1, CLU, HNRNPK, COL17A1
